# disaccharide binding

Organism: Mus musculus
Source: Gene Ontology annotations
Aspect: molecular function
Evidence codes: IBA biological aspect of ancestor; ISO sequence orthology

Binding to a disaccharide. Disaccharides are sugars composed of two monosaccharide units.

Genes annotated directly (2):
- Lgals3 (lectin, galactose binding, soluble 3): enables, IBA; ISO
- Lgals9 (lectin, galactose binding, soluble 9): enables, ISO

Further genes annotated to more specific terms (2):
Lgals12, Lgals1

Identifier: GO:0048030
Parent terms: is a oligosaccharide binding
Child terms with annotated genes: lactose binding (2)
